Organism: Drosophila melanogaster
Source: FlyBase phenotype annotations (phenotypic class, or the anatomical structure affected)

Genes whose perturbation gives this phenotype (2):
- Tbh (Tyramine beta hydroxylase): Tbh<nM18> PMID:24852170
- Ir76b (Ionotropic receptor 76b): Ir76b<2> (adult stage) PMID:28099851

Further genes annotated to more specific terms (6):
- fru (fruitless)
- Gr64a
- Ir60b (Ionotropic receptor 60b)
- Gr43a
- Ir25a (Ionotropic receptor 25a)
- pdm3 (pou domain motif 3)

Phenotype: gustatory receptor neuron
Any neuron that is capable of some detection of chemical stimulus that is part of sensory perception of taste.
Identifier: FBbt:00005927
Synonyms: GRN; GSN; gustatory sensory neuron
Parent terms: is a chemosensory neuron; is a gustatory system neuron
Child terms with annotated genes: sugar-sensing neuron (1); adult gustatory receptor neuron (6); embryonic/larval gustatory receptor neuron (1)
